Organism: Homo sapiens
Source: DSigDB
Evidence: approved drug, PubChem bioassay activity

Targets (7):
- AR (androgen receptor): Potency 2.371 uM; Potency 8.4852 uM; Ratio Potency (uM) 8.81713 uM
- CHRNA1 (cholinergic receptor nicotinic alpha 1 subunit)
- CHRNB1 (cholinergic receptor nicotinic beta 1 subunit)
- CHRND (cholinergic receptor nicotinic delta subunit)
- CHRNE (cholinergic receptor nicotinic epsilon subunit)
- CHRNG (cholinergic receptor nicotinic gamma subunit)
- ESR1 (estrogen receptor 1): Potency 26.6032 uM

Compound: ROCURONIUM BROMIDE
